Disease: renal artery obstruction
Species: Mus musculus
Database: Alliance of Genome Resources disease annotations
Description: Narrowing or occlusion of the RENAL ARTERY or arteries. It is due usually to ATHEROSCLEROSIS; FIBROMUSCULAR DYSPLASIA; THROMBOSIS; EMBOLISM, or external pressure. The reduced renal perfusion can lead to renovascular hypertension (HYPERTENSION, RENOVASCULAR).
Identifier: DOID:2972
Synonyms: Renal Artery Obstructions; Renal Artery Stenoses; Renal Artery Stenosis
Parent terms: is a renal artery disease; is a kidney disease; is a Arterial Occlusive Diseases
Evidence codes: IEA electronic annotation

Associated genes (3):
- Apoc3 (apolipoprotein C-III): marker via orthology, IEA based on APOC3 (Hsa)
- Cd40 (CD40 antigen): marker via orthology, IEA based on CD40 (Hsa)
- Sod1 (superoxide dismutase 1, soluble): marker via orthology, IEA based on Sod1 (Rno)
